Organism: Homo sapiens
Source: Harmonizome dataset COSMIC Cell Line Gene CNV Profiles
Set type: cell line
Association: gene-cell line associations by copy number variation of gene across cell lines
Measurement: copy number variation by microarray

Low copy number (7):
- FAM30A (family with sequence similarity 30 member A)
- FAM47A (family with sequence similarity 47 member A)
- LINC00226 (long independently transcribed non-coding RNA 226)
- TRDC (T cell receptor delta constant)
- ADAM6 (ADAM metallopeptidase domain 6 (pseudogene))
- DMD (dystrophin)
- ALG1L2 (ALG1 chitobiosyldiphosphodolichol beta-mannosyltransferase like 2)

Gene list: 697
Human B cell precursor leukemia; established from the bone marrow of a 12-year-old boy with acute lymphoblastic leukemia (cALL) at relapse in 1979. (BRENDA Tissue and Enzyme Source Ontology, BTO_0001969)
